Organism: Homo sapiens
Source: miEAA, miRTarBase mature

microRNAs (29):
hsa-miR-1224-3p, hsa-miR-125a-3p, hsa-miR-129-5p, hsa-miR-192-5p, hsa-miR-215-5p, hsa-miR-3149, hsa-miR-3529-5p, hsa-miR-378a-5p, hsa-miR-379-5p, hsa-miR-3934-5p, hsa-miR-4451, hsa-miR-4474-5p, hsa-miR-4650-3p, hsa-miR-4735-5p, hsa-miR-4775, hsa-miR-590-3p, hsa-miR-6069, hsa-miR-640, hsa-miR-645, hsa-miR-6758-5p, hsa-miR-6765-3p, hsa-miR-6790-3p, hsa-miR-6821-3p, hsa-miR-6832-5p, hsa-miR-6856-5p,
hsa-miR-764, hsa-miR-7851-3p, hsa-miR-8086, hsa-miR-939-3p

microRNA set: ZNF519
